microRNA set: TAF15
Species: Homo sapiens
Database: miEAA, NPInter precursor

microRNAs (3):
- hsa-mir-320a
- hsa-mir-6766
- hsa-mir-6807
